# NDUFS2

Organism: Homo sapiens
Source: miEAA, NPInter mature

microRNAs (18):
- hsa-miR-1178-3p
- hsa-miR-1207-3p
- hsa-miR-1278
- hsa-miR-1909-3p
- hsa-miR-3120-3p
- hsa-miR-3155a
- hsa-miR-3185
- hsa-miR-337-3p
- hsa-miR-409-5p
- hsa-miR-4293
- hsa-miR-484
- hsa-miR-493-3p
- hsa-miR-499a-3p
- hsa-miR-501-3p
- hsa-miR-523-3p
- hsa-miR-665
- hsa-miR-767-3p
- hsa-miR-940
